Organism: Rattus norvegicus
Source: Gene Ontology annotations
Aspect: biological process
Evidence codes: IDA direct assay; IEA electronic annotation; IGI genetic interaction; IMP mutant phenotype; ISO sequence orthology; ISS sequence or structural similarity

Genes annotated directly (31):
- Adcy10 (adenylate cyclase 10): involved in, IMP PMID:22106416
- Adrb1 (adrenoceptor beta 1): involved in, ISS; ISO
- Adrb2 (adrenoceptor beta 2): involved in, ISS; ISO
- Agt (angiotensinogen): involved in, IDA PMID:24465706
- Bnip3 (BCL2 interacting protein 3): involved in, IDA PMID:23028672
- Camk2a (calcium/calmodulin-dependent protein kinase II alpha): acts upstream of or within, ISO | involved in, ISS
- Camk2d (calcium/calmodulin-dependent protein kinase II delta): involved in, IMP (part of cellular response to calcium ion) PMID:23702479
- Capn1 (calpain 1): involved in, IMP PMID:22402252
- Capn2 (calpain 2): involved in, IMP PMID:21268078
- Cxcr2 (C-X-C motif chemokine receptor 2): involved in, IMP PMID:22562555
- Eif5a (eukaryotic translation initiation factor 5A): involved in, IMP PMID:20930373
- Fbxo32 (F-box protein 32): involved in, IGI with UniProtKB:G3V6Z4 (occurs in neonate stage; part of response to endoplasmic reticulum stress) PMID:24117217; IGI with Bcl2l11 (occurs in neonate stage; part of response to endoplasmic reticulum stress) PMID:24117217
- Fndc1 (fibronectin type III domain containing 1): acts upstream of or within, IMP PMID:19723622
- Gata6 (GATA binding protein 6): involved in, IMP PMID:25950484
- H19 (H19 imprinted maternally expressed transcript): involved in, IMP PMID:28430627
- Hmgcr (3-hydroxy-3-methylglutaryl-CoA reductase): involved in, IMP PMID:19298698
- Igfbp3 (insulin-like growth factor binding protein 3): involved in, IMP PMID:15055478
- Ltk (leukocyte receptor tyrosine kinase): involved in, IEA; ISO
- Map3k5 (mitogen-activated protein kinase kinase kinase 5): involved in, IMP PMID:22635076
- Mapk8 (mitogen-activated protein kinase 8): involved in, IMP PMID:11259632
- Mff (mitochondrial fission factor): involved in, IMP PMID:23867156
- Mir1 (microRNA 1): involved in, IDA (occurs in fetal cardiomyocyte; part of cellular response to hydrogen peroxide) PMID:19506341; IDA PMID:25008997; IMP PMID:26692938
- Mir15b (microRNA 15b): involved in, IGI with RNAcentral:URS00004BCD9C_10116, RNAcentral:URS00005B3525_10116 (occurs in neonate stage; part of cellular response to hyperoxia) PMID:22052914
- Mir16-2 (microRNA 16-2): involved in, IGI with RNAcentral:URS00004AD914_10116, RNAcentral:URS00005B3525_10116 (occurs in neonate stage; part of cellular response to hyperoxia) PMID:22052914
- Mir195 (microRNA 195): involved in, IGI with RNAcentral:URS00004AD914_10116, RNAcentral:URS00004BCD9C_10116 (occurs in neonate stage; part of cellular response to hyperoxia) PMID:22052914
- Mir320a (microRNA 320a): involved in, IMP PMID:19380620; IMP PMID:30181740; IMP PMID:30840298
- Mir34a (microRNA 34a): involved in, ISO
- Pou4f2 (POU class 4 homeobox 2): involved in, IMP (part of cellular response to oxygen levels) PMID:25356872
- Pten (phosphatase and tensin homolog): involved in, IMP PMID:22609523; IMP PMID:30783439
- Ptpn1 (protein tyrosine phosphatase, non-receptor type 1): involved in, IMP PMID:18278556; IMP PMID:31725080
- Smad4 (SMAD family member 4): involved in, IMP PMID:15949472

Genes annotated directly: acts upstream of or within, ISO (4):
Atp2a2 Tigar Tp53 Zfas1

GO term: positive regulation of cardiac muscle cell apoptotic process
Any process that increases the rate or extent of cardiac cell apoptotic process, a form of programmed cell death induced by external or internal signals that trigger the activity of proteolytic caspases whose actions dismantle a cardiac muscle cell and result in its death.
Identifier: GO:0010666
Parent terms: is a positive regulation of striated muscle cell apoptotic process; is a regulation of cardiac muscle cell apoptotic process
Regulates: positively regulates cardiac muscle cell apoptotic process
